Organism: Mus musculus
Source: CellMarker 2.0
Tissue: Embryo
Condition: normal

Marker genes (4):
- Gata4 (GATA binding protein 4): single-cell sequencing (PMID 20452321)
- Onecut1 (one cut domain, family member 1): single-cell sequencing (PMID 20452321)
- Gata6 (GATA binding protein 6): single-cell sequencing (PMID 20452321)
- Gata5 (GATA binding protein 5): single-cell sequencing (PMID 20452321)

Cell type: Endoderm cell, Embryo
Cell Ontology: CL:0000223
Papers: Tracing the derivation of embryonic stem cells from the inner cell mass by single-cell RNA-Seq analysis. Cell stem cell 2010 (PMID 20452321)
